# type 3 galanin receptor binding

Organism: Mus musculus
Source: Gene Ontology annotations
Aspect: molecular function
Evidence codes: IEA electronic annotation; ISO sequence orthology; ISS sequence or structural similarity

Binding to a type 3 galanin receptor.

Genes annotated directly (2):
- Gal (galanin and GMAP prepropeptide): enables, ISS; IEA; ISO
- Spx (spexin hormone): enables, ISS; ISO

Identifier: GO:0031766
Parent terms: is a galanin receptor binding
